Organism: Homo sapiens
Source: miEAA, miRWalk GO mature

microRNAs (30):
hsa-let-7a-5p hsa-let-7d-5p hsa-let-7f-5p hsa-miR-101-3p hsa-miR-106a-5p hsa-miR-106b-5p hsa-miR-1260b hsa-miR-130a-3p hsa-miR-15a-5p hsa-miR-15b-5p hsa-miR-16-5p hsa-miR-17-5p hsa-miR-196a-5p hsa-miR-19b-3p hsa-miR-20a-5p hsa-miR-222-3p hsa-miR-26b-5p hsa-miR-29a-3p hsa-miR-29c-3p hsa-miR-320a-3p hsa-miR-328-3p hsa-miR-335-5p hsa-miR-339-5p hsa-miR-3620-3p hsa-miR-423-3p
hsa-miR-484 hsa-miR-500a-5p hsa-miR-520c-3p hsa-miR-532-3p hsa-miR-92b-3p

microRNA set: GO0050803 regulation of synapse structure and activity
